# nucleosome assembly (GO:0006334)

Organism: Caenorhabditis elegans
Source: WormEnrichr library GO Biological Process 2018
Set type: genes annotated to a Gene Ontology biological process

Genes (23):
- chaf-1 (Chromatin assembly factor 1 subunit A dimerization domain-containing protein)
- chaf-2 (CAF1B/HIR1 beta-propeller domain-containing protein)
- cpar-1 (Histone H3-like centromeric protein cpar-1)
- F20D6.9 (Histone H2A/H2B/H3 domain-containing protein)
- F30F8.10 (N-alpha-acetyltransferase 60;histone acetyltransferase)
- hcp-3 (Histone H3-like centromeric protein hcp-3)
- hira-1 (Protein HIRA;Protein HIRA-like C-terminal domain-containing protein)
- his-11 (Histone H2B 1)
- his-2 (Histone H3)
- his-39 (Histone H2A/H2B/H3 domain-containing protein)
- his-4 (Histone H2B 2)
- his-40 (Histone H3)
- his-41 (putative histone H2B 3)
- his-48 (putative histone H2B 4)
- his-69 (Putative histone H3.3-like type 3)
- his-70 (Histone H3.3-like type 1)
- his-71 (Histone H3.3 type 1)
- his-72 (Histone H3.3 type 2)
- his-73 (Histone H2A/H2B/H3 domain-containing protein)
- his-74 (Histone H3.3-like type 2)
- nasp-1 (Protein NASP homolog 1)
- nasp-2 (Tetratricopeptide SHNi-TPR domain-containing protein)
- ZC155.2 (Histone H2A/H2B/H3 domain-containing protein)
